# abnormal mitral cell morphology

Organism: Mus musculus
Source: Mouse Genome Informatics, Mammalian Phenotype annotations of single-gene genotypes

any structural anomaly of the large glutaminergic nerve cells whose dendrites synapse with axons of the olfactory receptor neurons in the glomerular layer of the olfactory bulb, and whose axons pass centrally in the olfactory tract to the olfactory cortex

Genes whose perturbation gives this phenotype (4):
- Tbr1 (T-box brain transcription factor 1): Tbr1<tm1Jlr>/Tbr1<tm1Jlr> PMID:9883721
- Igf1 (insulin-like growth factor 1): Igf1<tm1Arge>/Igf1<tm1Arge> PMID:12591604
- Agtpbp1 (ATP/GTP binding protein 1): Agtpbp1<pcd-3J>/Agtpbp1<pcd-3J> PMID:11884758
- Dlx5 (distal-less homeobox 5): Dlx5<tm1Jlr>/Dlx5<tm1Jlr> PMID:12533617

Identifier: MP:0009954
Synonyms: abnormal mitral neuron morphology
Parent terms: is a abnormal olfactory bulb mitral cell layer morphology
